Organism: Homo sapiens
Source: miEAA, miRPathDB GO Biological process mature

microRNAs (4):
- hsa-miR-6797-3p
- hsa-miR-138-5p
- hsa-miR-6076
- hsa-miR-26a-5p

microRNA set: regulation of transcription elongation from RNA polymerase II promoter
